Guillain-Barre syndrome
Homo sapiens, Enrichr library Rare Diseases AutoRIF ARCHS4 Predictions

Set type: genes associated with a disease
Resource: https://amp.pharm.mssm.edu/geneshot/

Genes (200):
ABCD1, ACP2, ACP5, ACSL1, ADA2, ADORA2A, ADPRH, AMPD3, AP5B1, ARAP1, ARHGAP31, ARHGEF11, ARHGEF2, ARRB2, BCL3, C1QA, C1QC, C3AR1, C5AR1, CAPG, CCR1, CCR5, CCRL2, CD14, CD163,
CD274, CD4, CD40, CD68, CEBPB, CH507-9B2.1, CHMP4B, CMKLR1, CREG1, CSF1R, CTSB, CTSD, CTSH, CTSL, CTSS, CTSZ, CXCL16, CYBA, CYBB, CYP27A1, CYTH1, CYTH4, DHX58, DRAM1, EFHD2,
EHD1, ELF4, ELL, EMILIN2, FCER1G, FCGR2B, FCGRT, FERMT3, FLVCR2, FOLR2, FPR3, FTL, FURIN, GAA, GAK, GBP2, GM2A, GNAI2, GPR132, GPR84, GRAMD1A, GRINA, GRN, HCK, HCLS1,
HELZ2, HLA-A, HLA-DRB1, ICAM1, IFI30, IFNGR2, IL10RA, IL1RN, IL27, IRAK2, IRF5, ITGAX, LACTB, LAMP1, LAP3, LAPTM5, LCP2, LGALS9, LGMN, LILRB1, LILRB2, LILRB3, LILRB4, LILRB5, LITAF,
LYN, MAN2B1, MAPKAPK2, METRNL, MGAT1, MMP19, MMP9, MOB3C, MSC, MX2, MYO1G, MYO9B, NCF2, NCKAP1L, NFKB1, NFKB2, NFKBIE, NINJ1, NOD2, NPC2, NPL, NR1H3, NUCB1, OASL, OGFR,
OSCAR, PARP10, PARP12, PFKFB3, PIK3AP1, PIK3R5, PILRA, PIM3, PLAUR, PLEKHM2, PLEKHO1, PLEKHO2, PPM1M, PPP1R18, PRKCD, PSAP, PTPN1, RAB20, RAB7B, RAPGEF1, RASSF4, RELB, RHOG, RNASE1, RNF19B,
RPS6KA1, SBNO2, SIGLEC1, SIGLEC9, SIRPA, SLAMF1, SLAMF7, SLC15A3, SLC2A6, SLC43A2, SLCO2B1, SOCS1, SOCS3, SOD2, SPHK1, SPI1, SQOR, SRC, STAB1, STAT5A, STAT6, STK40, STX11, STXBP2, TAP1,
TCIRG1, THEMIS2, TICAM1, TLR2, TLR8, TMBIM1, TMEM127, TNF, TNFAIP2, TNFRSF14, TNFRSF1B, TNIP1, TOM1, TPP1, TRAF1, TRIM25, TSPAN33, TYMP, TYROBP, UNC93B1, USF2, VASP, VAV1, VSIG4, ZC3H12A
